Organism: Homo sapiens
Source: ChEA3, ARCHS4 co-expression library
Content: the 300 genes whose expression follows the factor's most closely across public RNA-seq samples

Co-expressed genes (300):
RPE ZNF646 KLF16 AKT1S1 H1-7 SNAPC2 RAB35 ZNF628 RNH1 SLC25A6 CFL1 RAVER1 CHMP1A PES1 SLC39A13 PPP1R14B ADRM1 SGTA CFAP144P1 FBRS SCYL1 RBM42 TMEM191A EIF5A ATAD3A
GOLGA6L7 CCDC54 RNF133 TSSC4 SLC52A2 MRPL12 TBC1D28 RRP1 RNF151 UBALD1 GARIN5B FAM187B TPD52L2 AP2A1 NCLN SZRD1 TXNDC2 ACTL7B PRR30 HOMER2P2 PSKH1 SPATA31A1 SPATA31D1 KIF2B CDC37
PCSK4 SDF4 HGS AP5Z1 RANGAP1 SLC3A2 GOLGA6B ARHGDIA OR7E104P BOP1 ERF DNAJB8 LZTS2 NACC1 GOLGA6L2 OR2H1 WDR5 GOLGA6L3P GOLGA6D AP2M1 SH3GL1 UBTD1 CSNK1G2 CCDC188 REXO1
PPP1R2C GARIN3 CHPF2 SPATA31C2 SRRM5 POLR2E TRIM42 SPATA31D5P GRWD1 GNB2 PRAMEF18 TSPAN4 LELP1 VARS1 PDLIM7 MGAT1 PUF60 SF3B4 GARIN6 GOLGA6L22 PRM3 PRSS58 SPATA31F1 RPUSD1 DDX54
PPP4C SPATA3 AP2S1 LRFN4 SPPL2C GARIN1B PRAMEF19 TRMT61A SORBS3 PRAMEF9 H2AP ACTRT1 HOMER2P1 DRAP1 GOLGA6L10 AMDHD2 PRAMEF5 TRIM28 ZNF865 RBM14 ZNF598 HNRNPCL3 OR7E156P TMEM115 LONP1
SLC4A2 RAB5C KEAP1 GOLGA2P6 NELFB EVX2 EGLN2 TESK1 CCDC124 LMF2 PRM1 TNP1 GOLGA6L6 ZYX GPR137 PPIF SPATA31A3 COL6A5 PLIN3 IRF2BP1 WDR1 CCDC185 EIF3G MEX3B NOC2L
SF3A2 FARSA ZNF787 USP5 PRAMEF15 DUSP21 ISOC2 HSPBP1 LRRC14 SPINT5P CARM1 FBXL19 INTS1 SLC75A1 CTDP1 STK32C MRPS34 MAP2K2 TBC1D3B TPRA1 ACTRT2 IMPDH1 ZSCAN5B RNF40 TPRX2
SLC16A3 GARIN2 POLD2 ODF1 CABS1 CENPB TPPP2 PRM2 RNPS1 TBC1D3P2 RPL8 GET3 SPATA31F2P TRAF7 DAPK3 RIC8A YKT6 UBQLN3 DCAF15 IRAK1 SEC61A1 DHX37 TMEM259 PRMT1 ALYREF
TBC1D3P1 SNX8 PRAMEF6 GTF2IP12 EIF4G1 UBE2M RALY AURKAIP1 U2AF2 SPATA31A5 RARA PPP6R1 CHERP TPRX1 ATP13A1 GTSF1L HMGB4 SPATA2L TBL3 MLST8 ARMC6 TWF2 FOXR1 POLD1 SMPD4
GTF2IP20 SPANXN5 HSF1 DHX34 MLF2 NUBP2 SYDE1 FBXW5 H1-9P TSSK2 TRIP6 SLC25A1P3 CYLC1 MCRIP2 INTS5 SCAF1 PKMYT1 LMNB2 PKN1 H2AX SPATA31C1 TMEM31 GTF2F1 NUP210P1 BAX
AP1B1 MRPL28 PSMD3 THOP1 RNF126 TUFM CORO1B OGFR ZC3H18 TMED9 XAB2 PCNAP1 RAB1B FSCN1 SART1 CCDC71 PRAMEF22 GOLGA6L5P NOL6 ADAM6 TTC7A SMCP ARMC5 PNPLA6 TELO2
NPIPB6 DDX49 IPO4 PFKL MYBBP1A EMD RNASEH1P2 STRN4 BCKDK SPATA31D3 RFX1 UBE2I MAP1S GRN ZBTB45 MBD3 MED26 LMAN2 AKAP4 EHD1 FASTKD4 UBE2S NRARP CLPTM1 TWIST1

Transcription factor: ZNF668 (zinc finger protein 668)
